Set: hsa-miR-129-5p
Species: Homo sapiens
Database: Harmonizome dataset MiRTarBase microRNA Targets
Link: http://mirtarbase.mbc.nctu.edu.tw/php/detail.php?mirtid=MIRT004043
Set type: microRNA
Association: target gene-microRNA associations from low-throughput or high-throughput microRNA targeting studies
Measurement: association by data aggregation

Genes (9):
- BMPR2 (bone morphogenetic protein receptor type 2)
- ETV6 (ETS variant transcription factor 6)
- FMR1 (fragile X messenger ribonucleoprotein 1)
- GALNT1 (polypeptide N-acetylgalactosaminyltransferase 1)
- H2BC11 (H2B clustered histone 11)
- NOTCH1 (notch receptor 1)
- NSMF (NMDA receptor synaptonuclear signaling and neuronal migration factor)
- SOX4 (SRY-box transcription factor 4)
- UBE2F (ubiquitin conjugating enzyme E2 F (putative))
